# intrinsic apoptotic signaling pathway

Organism: Mus musculus
Source: Gene Ontology annotations
Aspect: biological process
Evidence codes: IBA biological aspect of ancestor; IDA direct assay; IEA electronic annotation; IGI genetic interaction; IMP mutant phenotype; ISO sequence orthology; ISS sequence or structural similarity; NAS non-traceable author statement; TAS traceable author statement

The series of molecular signals in which an intracellular signal is conveyed to trigger the apoptotic death of a cell. The pathway starts with reception of an intracellular signal (e.g. DNA damage, endoplasmic reticulum stress, oxidative stress etc.), and ends when the execution phase of apoptosis is triggered. The intrinsic apoptotic signaling pathway is crucially regulated by permeabilization of the mitochondrial outer membrane (MOMP).

Genes annotated directly (26):
- Htra2 (HtrA serine peptidase 2): acts upstream of or within, IMP (occurs in CNS neuron (sensu Vertebrata); occurs in cerebral cortex) PMID:15509788 | involved in, IEA
- Clu (clusterin): involved in, ISS; ISO
- Prkca (protein kinase C, alpha): acts upstream of or within, IMP PMID:12928424
- Casp12 (caspase 12): involved in, ISO; IEA
- Casp9 (caspase 9): acts upstream of or within, ISO | involved in, IEA; ISO
- Diablo (diablo, IAP-binding mitochondrial protein): involved in, TAS PMID:18309324; IEA
- Siva1 (SIVA1, apoptosis-inducing factor): involved in, ISO
- Eaf2 (ELL associated factor 2): acts upstream of or within, ISO PMID:12907652
- Coa8 (cytochrome c oxidase assembly factor 8): acts upstream of or within, IDA (occurs in smooth muscle cell) PMID:16782708 | involved in, IEA
- Hras (Hras proto-oncogene, GTPase): acts upstream of or within, IGI with Bnip3 (occurs in macrophage) PMID:16954213; IMP (occurs in macrophage) PMID:16954213
- Nbn (nibrin): acts upstream of or within, IMP (occurs in thymocyte) PMID:18614044
- Pmaip1 (phorbol-12-myristate-13-acetate-induced protein 1): involved in, ISO
- Sgpp1 (sphingosine-1-phosphate phosphatase 1): acts upstream of or within, IDA PMID:10859351
- Mllt11 (myeloid/lymphoid or mixed-lineage leukemia; translocated to, 11): involved in, ISS; IEA; ISO
- Ddx3x (DEAD box helicase 3, X-linked): involved in, ISS; ISO
- Lgals12 (lectin, galactose binding, soluble 12): acts upstream of or within, ISO PMID:11435439 | involved in, IBA
- Plscr1 (phospholipid scramblase 1): involved in, IDA PMID:15863367
- Ifi27l2b (interferon, alpha-inducible protein 27 like 2B): involved in, IMP PMID:21151029; IBA
- Nol3 (nucleolar protein 3 (apoptosis repressor with CARD domain)): involved in, IMP PMID:24312627
- Bnip3 (BCL2/adenovirus E1B interacting protein 3): acts upstream of or within, IGI with Hras PMID:16954213; IMP (occurs in macrophage) PMID:16954213
- Bak1 (BCL2-antagonist/killer 1): acts upstream of or within, ISO | involved in, IEA; ISO
- Cycs (cytochrome c, somatic): involved in, NAS PMID:10206961
- Msh6 (mutS homolog 6): acts upstream of or within, IMP PMID:14632208
- Bad (BCL2-associated agonist of cell death): involved in, ISS; ISO; IEA
- Apaf1 (apoptotic peptidase activating factor 1): acts upstream of or within, IDA PMID:15271982 | involved in, NAS PMID:10206961
- Cdkn1a (cyclin dependent kinase inhibitor 1A): involved in, IEA

Genes annotated directly: involved in, IEA; ISO (5):
- Hip1r (huntingtin interacting protein 1 related)
- Laptm5 (lysosomal-associated protein transmembrane 5)
- Bax (BCL2-associated X protein)
- Bbc3 (BCL2 binding component 3)
- Casp3 (caspase 3)

Genes annotated directly: involved in, IBA (4):
- Ifi27l2a (interferon, alpha-inducible protein 27 like 2A)
- Nlrp1a (NLR family, pyrin domain containing 1A)
- Nlrp1b (NLR family, pyrin domain containing 1B)
- Pycard (PYD and CARD domain containing)

Complexes and other annotated entities (3):
- Apoptosome: involved in, NAS PMID:10206961
- Caspase-3 complex: involved in, NAS PMID:12031984
- Caspase-7 complex: involved in, NAS PMID:19782763

Further genes annotated to more specific terms (134):
Aen, Aifm1, Aldh2, Arl6ip5, Atad5, Atf2, Atf4, Atm, Atp2a1, Atp2a3, Bag6, Bcl2, Bcl2a1a, Bcl2a1d, Bcl2l1, Bcl2l10, Bcl2l11, Bcl2l2, Bcl3, Bok, Brca1, Brca2, Brsk2, Casp2, Casp6,
Cdip1, Cebpb, Chac1, Chek2, Crip1, Cuedc2, Cyp1b1, Dab2ip, Daxx, Ddit3, Ddit4, Ddx5, Dnajc10, Dyrk2, E2f1, E2f2, Eda2r, Ei24, Eif2ak3, Ep300, Epha2, Ercc2, Ercc6, Ern1, Ern2,
Ero1a, Fhit, Fnip2, Gpx1, Gsk3b, Gskip, Hic1, Hint1, Hipk1, Hipk2, Hmox1, Ier3, Ifi204, Ifi207, Ikbke, Ins2, Itpr1, Jak2, Jmy, Mael, Map2k4, Map3k5, Mapt, Mbd4, Mcl1,
Melk, Mlh1, Moap1, Msh2, Mybbp1a, Myc, Nfatc4, Nupr1, Pdcd10, Pdk1, Pdk2, Perp, Phlda3, Pik3r1, Pml, Pnp, Polb, Pou4f1, Pou4f2, Ppp1r13b, Ppp2r5c, Prkdc, Qrich1, Rnf186, Rnf7,
Rps27l, Rrp8, Scn2a, Selenok, Sfn, Shisa5, Sirt1, Snw1, Sod2, Stk11, Stk24, Stk25, Tmbim6, Tmem109, Tmem117, Tmem238l, Tnf, Tnfrsf10b, Tnfrsf1a, Tnfrsf1b, Topors, Trib3, Trp53, Trp53bp2, Trp63,
Trp73, Uaca, Ube2k, Usp28, Wwox, Xbp1, Xpa, Zfp385b, Zfp622

Identifier: GO:0097193
Synonyms: intrinsic apoptotic pathway; intrinsic apoptotic signalling pathway; mitochondrial-mediated apoptotic pathway
Parent terms: is a intracellular signal transduction; is a apoptotic signaling pathway
Child terms with annotated genes: intrinsic apoptotic signaling pathway in response to osmotic stress (2); intrinsic apoptotic signaling pathway in response to DNA damage (77); intrinsic apoptotic signaling pathway in response to oxidative stress (23); intrinsic apoptotic signaling pathway in response to endoplasmic reticulum stress (40); intrinsic apoptotic signaling pathway by p53 class mediator (55); intrinsic apoptotic signaling pathway in response to hypoxia (3); intrinsic apoptotic signaling pathway in response to nitrosative stress (1)
